ANKZF1 (ankyrin repeat and zinc finger peptidyl tRNA hydrolase 1)
Homo sapiens, ChEA3 tissue library, circulatory

Content: genes co-expressed with the factor in samples of this tissue

Co-expressed genes (300):
ANKRA2 SPAG4 BNIP3 MNMIP1 CBLN3 ZNF337 BNIP3L YPEL4 FAM193B FER1L4 ATP7B PPFIA4 DDIT4 LRRC27 CASTOR3P TNIP1 AHSA2P TMEM134 SNX33 CALCOCO1 RP11-155G14.5 IGBP1 PFKFB4 NFATC4 MXI1
KLHDC2 CFAP58 IFT27 LACC1 FAM162A CTSF PPFIBP2 YPEL3 ZMAT4 ZSCAN26 P4HA1 B4GAT1 GOLGA2P7 TIMM8AP1 TRPT1 TRIM17 DNAJC1 FAP RNASE4 ERCC5 ABCA1 OSBPL2 IQUB HSD11B1 CHMP2A
PDK3 IFT70A TMEM234 TCP11L2 ENO2 AC026348.1 TMEM42 CFAP36 SUMF1 FGF11 ADAMTS6 PRSS53 CDKL4 ZNF354B FOXO4 ZKSCAN8P1 CCL11 VAMP1 NRBP2 RP11-65B7.2 DPP4 SPAM1 CATSPERE UPP2 MST1
OS9 SUPT3H USP40 RPL13AP5 DCAF6 AC090094.1 EEF1B2P3 ITGB1P1 ZNF155 CFAP44 CFAP43 FRG1CP FANK1 OPTN AC016577.1 NECAB3 ZNF226 SERF1AP1 NAT9 ACAD11 ZNF343 WFDC3 OR52A5 NPR3 MPI
CXCL6 ALDOC AC009120.3 RP11-159D12.5 EGLN1 COMMD3-BMI1 ADAMTS10 ACADVL FAM219B UNC119 AZI2 C8orf58 MKRN1 NRSN1 PGM1 BSDC1 IFT20 FRG1HP LIPM AGA FGF7 NPY4R2 POLD4 ZNF449 PIP
DNAI3 PDIA5 PIM1 RP3-425C14.6 TCEAL3 APLF AC005255.3 GAS2L2 SH3YL1 LRRC75B HMGB3P22 AL031664.1 SLC22A15 C14orf93 DARS1 IFTAP IL20RB ANKRD35 AMZ2 PTGFRN IL36RN ABTB1 RUFY1 BEND5 LRRC17
MAP4K3 FEZ1 FER1L6 LRRC15 DHX40 KIZ C10orf53 LIPN RGPD8 FAM114A1 RPL23AP82 SLC2A1 COL5A2 ETAA1 PIK3IP1 ZNF514 GTPBP2 PPP2R5B TUT7 RBMX2 C1RL PBXIP1 VEGFB MYL5 DNALI1
PPM1M SPIN2A MZF1 LCA5 CCS ELP2 TIMMDC1 SLC16A3 ZNF862 SNUPN TBC1D22A GBE1 CTD-3018O17.5 ARAP1 UBE2D3P3 ISCU KDM5B DDX50 UST TPRA1 PAPPA2 ATP2C1 KIAA0753 RP11-466H18.1 IL24
PTK2B ARRDC3 RP11-397J20.1 LIPK NDRG1 SLC39A6 SARAF BCL2L2-PABPN1 AGAP1 HEPH MTIF3 PHF21A RP11-347C12.3 ARHGEF25 KDM3A AUH TREML2 CA12 NFYB TTC23 DYM TSNAXIP1 KLC4 GOLGA8M PIERCE2
GOLGA8Q ARNT EFNA3 FKBP9 BTBD8 NFE2L1 RP11-432B6.3 ZSCAN23 RTL3 UGGT2 ENOX1 IL36B CD68 INHA DYNC2H1 WHR1 TMSB4XP6 OPN1SW ADPRM P4HA2 RAB20 CREBL2 ZNF577 RP11-419C5.2 FABP7P1
CCNL2 HDAC11 SEC31B MMP24OS SCG5 C3orf18 MIB2 MAGED4B SHB ZNF251 BBS9 AKT2 APBB3 CCL7 NADSYN1 ERP29 GFOD3P AP1G2 ANGPTL4 PKDREJ MAN1A1 ST3GAL1 CDC42EP5 UPF3AP3 FCHSD1
HCFC1R1 EZH1 CCDC57 ACBD4 CHKB WIPI1 DYNLRB2 OXLD1 CPD LPAR1 POLL CTIF UBE2H DCDC2B FAM220A PTGS1 PCED1B CDK5RAP3 MT3 SPIN3 ERMAP P4HA3 CARS1 ZNF404 RTN2
